Organism: Homo sapiens
Source: Gene Ontology annotations
Aspect: cellular component
Evidence codes: IEA electronic annotation; NAS non-traceable author statement; TAS traceable author statement

Genes annotated directly (1):
- COL14A1: part of, TAS PMID:21421911; NAS PMID:9427527; IEA

GO term: collagen type XIV trimer
A collagen homotrimer of alpha1(XIV) chains; type XIV collagen triple helices may link sheet-forming or fibrillar collagens to other structures.
Identifier: GO:0005596
Parent terms: is a FACIT collagen trimer
